Gene group: Timmdc1 family (TIMMDC1)
Species: Drosophila melanogaster
Database: FlyBase gene groups
Identifier: FBgg0001916
Parent terms: subgroup of Tim17-related family (TIM17RF)

Members (1):
- 140up (upstream of RpII140)
